Organism: Mus musculus
Source: DoRothEA, low-confidence levels D and E
Confidence scale: A (highest, curated) to E (lowest, predicted from motifs or co-expression)

Confidence E, positive mode of regulation (46):
Amacr, Qng1, Zfp213, Raver1, Dnajc30, Tgm1, Hoxb7, Sdha, Hoxc6, Mrpl2, Hoxa9, Acot5, Acot3, Pth, Tert, Acot2, Adam29, Adam30, Vim, Gpd1l, Nt5dc1, Cdh1, Hoxa5, Chchd7, Dis3l,
Olfm1, Pxmp4, Zfp362, Csn3, Hoxa3, Ntpcr, Nkx2-2, Krt10, Cylc1, Iars2, Pigs, Mcm2, Banf2, Hoxa6, Mrps35, Cpn1, Hoxa10, Cdk11b, Fam50b, Pex7, Acot1

Transcription factor: Hoxa7 (homeobox A7)
